virulence: normal
Candida albicans SC5314, Candida Genome Database phenotype annotations

The ability to cause disease in another organism.

Genes whose perturbation gives this phenotype (192):
- OPI1: null, homozygous diploid, classical genetics PMID:25602740
- SRR1: null, homozygous diploid, classical genetics PMID:22164221
- RAD52: null, heterozygous diploid, classical genetics PMID:16299301
- DDR48: null, heterozygous diploid, classical genetics PMID:18509269
- CTA26: overexpression, homozygous diploid, classical genetics, expression restores wild-type virulence to the tlo mutant PMID:38048294
- YAK1: null, homozygous diploid, classical genetics PMID:18321992
- CEK1: null, heterozygous diploid, classical genetics, reintegrant PMID:9741091
- PCL7: repressible, heterozygous diploid, competitive growth PMID:21135205
- SMI1: null, homozygous diploid, classical genetics PMID:21666076
- KEL1: null, homozygous diploid, classical genetics PMID:14500538
- SKO1: null, homozygous diploid, classical genetics PMID:20388546
- MIG1 (transcription factor): null, homozygous diploid, systematic mutation set, Toll mutant D. melanogaster invasive infection PMID:19463063; null, homozygous diploid, classical genetics PMID:10629176
- RIM8 (Rim8p): null, heterozygous diploid, classical genetics PMID:10992507
- SEP7: null, homozygous diploid, classical genetics PMID:12819094
- IRS4: null, homozygous diploid, classical genetics, immunocompromised mice PMID:16151204; null, heterozygous diploid, classical genetics PMID:16151204
- PLD1: null, homozygous diploid, classical genetics, reconstituted human epithelium PMID:11283284
- CDC11: null, heterozygous diploid, classical genetics PMID:12819094
- IRO1: null, heterozygous diploid, classical genetics PMID:16237272
- ITR1: null, homozygous diploid, classical genetics PMID:18268031; null, heterozygous diploid, classical genetics PMID:18268031
- ZCF14 (Zcf14p): null, homozygous diploid, systematic mutation set, Toll mutant D. melanogaster invasive infection PMID:19463063
- ALS3: null, haploid, classical genetics PMID:21436220; reduction of function, homozygous diploid, classical genetics, mutant is not defective in inducing IL-1beta release from BMDCs PMID:39939579
- GPH1: null, homozygous diploid, classical genetics PMID:36840583
- HSP90 (Hsp90 family chaperone): null, heterozygous diploid, classical genetics, wild-type fungal burden PMID:19196973; reduction of function, homozygous diploid, classical genetics, in the presence of caspofungin at 0.05 mg/kg of body PMID:39908105
- LTP1: null, homozygous diploid, classical genetics, silkworm PMID:18708562
- UME6: null, heterozygous diploid, classical genetics PMID:18216277
- MET2: repressible, heterozygous diploid, competitive growth PMID:21135205
- RAD53: reduction of function, homozygous diploid, classical genetics, increased survival relative to Rad53-OE strain, comparable to wild type PMID:41051314
- GCN4: null, heterozygous diploid, classical genetics PMID:15302823; null, homozygous diploid, classical genetics PMID:15302823
- CTM1: null, homozygous diploid, classical genetics PMID:37980562
- CRZ1: null, homozygous diploid, systematic mutation set, Toll mutant D. melanogaster invasive infection PMID:19463063; null, homozygous diploid, classical genetics PMID:15557662
- MIG2: null, homozygous diploid, systematic mutation set, Toll mutant D. melanogaster invasive infection PMID:19463063
- FAB1: null, homozygous diploid, classical genetics PMID:12117957
- RBT5: null, homozygous diploid, classical genetics PMID:10978273
- TLO1: overexpression, homozygous diploid, classical genetics, expression restores wild-type virulence to the tlo mutant PMID:38048294
- FET33: null, homozygous diploid, classical genetics PMID:23579686
- GDH2: null, homozygous diploid, classical genetics, human blood infection model PMID:38178569
- OPT7: null, homozygous diploid, classical genetics PMID:21994941
- ADE2 (phosphoribosylaminoimidazole carboxylase): null, heterozygous diploid, classical genetics PMID:11254618
- HST6: repressible, heterozygous diploid, competitive growth PMID:21135205
- FRE10: null, homozygous diploid, classical genetics PMID:10978273
- YWP1: null, homozygous diploid, classical genetics PMID:15870471
- CAALFM_C700840CA: null, homozygous diploid, classical genetics, silkworm PMID:18708562
- CTN3: null, homozygous diploid, classical genetics, strain is Ura+ PMID:18227254
- RCN1: null, homozygous diploid, classical genetics PMID:19755168
- INO1: null, homozygous diploid, classical genetics PMID:18268031; null, heterozygous diploid, classical genetics PMID:18268031
- ZCF38: null, homozygous diploid, systematic mutation set, Toll mutant D. melanogaster invasive infection PMID:19463063
- PDC11: repressible, heterozygous diploid, competitive growth PMID:21135205
- DRE2: repressible, heterozygous diploid, competitive growth PMID:21135205
- ILV5: repressible, heterozygous diploid, competitive growth PMID:21135205
- PAL1: null, homozygous diploid, classical genetics PMID:37998902
- LYS14: null, homozygous diploid, systematic mutation set, Toll mutant D. melanogaster invasive infection PMID:19463063
- LYS22: null, homozygous diploid, classical genetics PMID:20571912
- PMT5: null, homozygous diploid, classical genetics PMID:15659169
- HIS7: repressible, heterozygous diploid, competitive growth PMID:21135205
- OFI1: null, homozygous diploid, systematic mutation set, Toll mutant D. melanogaster invasive infection PMID:19463063
- MNT2: null, homozygous diploid, classical genetics PMID:15519997
- EXG2: repressible, heterozygous diploid, competitive growth PMID:21135205
- CAALFM_CR02510WA (uncharacterized protein): null, homozygous diploid, systematic mutation set, Toll mutant D. melanogaster invasive infection PMID:19463063; null, homozygous diploid, classical genetics, BALB/c mice PMID:19463063
- POT1: null, homozygous diploid, classical genetics PMID:23758791
- FCR1: null, homozygous diploid, systematic mutation set, Toll mutant D. melanogaster invasive infection PMID:19463063
- XOG1: null, homozygous diploid, classical genetics PMID:38938582; null, homozygous diploid, classical genetics PMID:9308184
- LYS21: null, homozygous diploid, classical genetics PMID:20571912
- TPS2 (trehalose-phosphatase): null, heterozygous diploid, classical genetics PMID:11895938
- CAG1: repressible, heterozygous diploid, competitive growth PMID:21135205
- PMP3: null, homozygous diploid, classical genetics PMID:39342747
- SOD2: null, homozygous diploid, classical genetics PMID:12898709; overexpression, heterozygous diploid, classical genetics PMID:12898709
- NOT5 (CCR4-NOT core subunit): null, heterozygous diploid, classical genetics PMID:14500538
- GAL1: null, homozygous diploid, classical genetics PMID:12742062
- RAS1 (Ras family GTPase): null, heterozygous diploid, classical genetics PMID:11722734
- CPH2: null, homozygous diploid, systematic mutation set, Toll mutant D. melanogaster invasive infection PMID:19463063
- NMT1: null, heterozygous diploid, classical genetics PMID:7565086
- FOX3: null, homozygous diploid, classical genetics PMID:23758791
- SAP6: null, homozygous diploid, classical genetics PMID:11812212; null, homozygous diploid, classical genetics, small, transient decrease in colonization observed PMID:9841840
- MNT1: null, homozygous diploid, classical genetics PMID:15519997
- TEC1 (transcription factor TEC1): null, homozygous diploid, systematic mutation set, Toll mutant D. melanogaster invasive infection PMID:19463063
- SSU81: repressible, heterozygous diploid, competitive growth PMID:21135205
- GAT1: null, heterozygous diploid, classical genetics PMID:14617156
- TOS4: null, homozygous diploid, systematic mutation set, Toll mutant D. melanogaster invasive infection PMID:19463063
- CAS5: null, heterozygous diploid, classical genetics, Toll mutant D. melanogaster invasive infection PMID:19463063
- CAALFM_C303070WA: repressible, heterozygous diploid, competitive growth PMID:21135205
- PEP7: null, heterozygous diploid, classical genetics PMID:17005990
- UME7: null, homozygous diploid, systematic mutation set, Toll mutant D. melanogaster invasive infection PMID:19463063
- ALS1 (adhesin factor ALS1): null, heterozygous diploid, classical genetics PMID:12183577
- SAP5: null, homozygous diploid, classical genetics PMID:9841840; null, homozygous diploid, classical genetics PMID:11812212
- OCH1: null, heterozygous diploid, classical genetics PMID:16263704
- CAALFM_C111740WA: repressible, heterozygous diploid, competitive growth PMID:21135205
- POL5: repressible, heterozygous diploid, competitive growth PMID:21135205
- SAP1: null, homozygous diploid, classical genetics, human umbilical vein endothelial cells, normal damage to human cells PMID:9596782; null, homozygous diploid, classical genetics PMID:10569785; null, heterozygous diploid, classical genetics, human umbilical vein endothelial cells, normal damage to human cells PMID:9596782
- SFL2: null, homozygous diploid, classical genetics, organs carry a normal fungal burden, although almost no fila PMID:20023067
- BCR1 (transcription factor BCR1): null, homozygous diploid, classical genetics PMID:19463063
- ERG26: repressible, heterozygous diploid, competitive growth PMID:21135205
- CGT1: null, heterozygous diploid, classical genetics, wild-type kidney colonization PMID:10708374
- FGR17 (Fgr17p): null, homozygous diploid, systematic mutation set, Toll mutant D. melanogaster invasive infection PMID:19463063
- ATP16: overexpression, homozygous diploid, classical genetics PMID:34654833
- FAD3: null, homozygous diploid, classical genetics PMID:16622072
- CHK1: null, homozygous diploid, classical genetics PMID:10417206
- GSC1: unspecified, homozygous diploid, classical genetics PMID:18180350; unspecified, unknown ploidy, classical genetics PMID:8757860
- CYR1: reduction of function, aneuploid, classical genetics PMID:21124988
- CAALFM_C104780CA: repressible, heterozygous diploid, competitive growth PMID:21135205
- ARG81: null, homozygous diploid, systematic mutation set, Toll mutant D. melanogaster invasive infection PMID:19463063
- SAP4: null, homozygous diploid, classical genetics PMID:11812212; null, homozygous diploid, classical genetics PMID:9841840
- STE2: repressible, heterozygous diploid, competitive growth PMID:21135205
- CDC10: null, heterozygous diploid, classical genetics PMID:12819094
- MIH1: null, homozygous diploid, classical genetics, silkworm PMID:18708562
- CAALFM_C208100WA: null, homozygous diploid, classical genetics PMID:27121326
- BUR2: null, homozygous diploid, classical genetics PMID:14500538
- RFG1: overexpression, heterozygous diploid, classical genetics PMID:20656914
- REV1: null, homozygous diploid, classical genetics PMID:40671667
- MET16: repressible, heterozygous diploid, competitive growth PMID:21135205
- PPR1: null, homozygous diploid, systematic mutation set, Toll mutant D. melanogaster invasive infection PMID:19463063
- CZF1: null, homozygous diploid, systematic mutation set, Toll mutant D. melanogaster invasive infection PMID:19463063
- ZNC1 (Znc1p): null, homozygous diploid, systematic mutation set, Toll mutant D. melanogaster invasive infection PMID:19463063
- CAS1: null, homozygous diploid, systematic mutation set, Toll mutant D. melanogaster invasive infection PMID:19463063
- PPZ1: null, homozygous diploid, classical genetics, silkworm PMID:18708562
- ACH1: null, homozygous diploid, classical genetics PMID:18689527
- VPS34: null, heterozygous diploid, classical genetics PMID:11065354
- CTN1: null, homozygous diploid, classical genetics, strain is Ura+ PMID:18227254
- GPR1: null, heterozygous diploid, classical genetics PMID:15302825; null, heterozygous diploid, classical genetics PMID:15673611; null, homozygous diploid, classical genetics PMID:15302825
- MOH1: null, homozygous diploid, classical genetics PMID:40915675
- GPA2: null, homozygous diploid, classical genetics PMID:15302825; null, heterozygous diploid, classical genetics PMID:15302825
- CAP1: null, homozygous diploid, classical genetics PMID:23706023; gain of function, heterozygous diploid, classical genetics PMID:41628278
- CST20: null, heterozygous diploid, classical genetics PMID:8917571
- SEF1: null, homozygous diploid, classical genetics PMID:36912640
- FAD2: null, homozygous diploid, classical genetics PMID:16622072
- HWP1: null, heterozygous diploid, classical genetics PMID:12011025; null, homozygous diploid, classical genetics PMID:24260489; null, homozygous diploid, classical genetics, defect observed in previous studies was shown to be due to URA3 effects, independent of HWP1 PMID:15817775
- CHS2: null, homozygous diploid, classical genetics PMID:8636047
- SAP2: null, heterozygous diploid, classical genetics PMID:9841840; null, heterozygous diploid, classical genetics, human umbilical vein endothelial cells, normal damage to human cells PMID:9596782; null, homozygous diploid, classical genetics PMID:10569785; 1 more
- CAALFM_C104860WA: null, homozygous diploid, systematic mutation set, Toll mutant D. melanogaster invasive infection PMID:19463063
- HAP5: null, homozygous diploid, classical genetics PMID:36912640
- CKA2: null, homozygous diploid, classical genetics PMID:16939537
- SIT1: null, homozygous diploid, classical genetics PMID:12183576; null, heterozygous diploid, classical genetics PMID:12183576; null, homozygous diploid, classical genetics PMID:12060662
- THR4 (threonine synthase): repressible, heterozygous diploid, competitive growth PMID:21135205
- STB5: null, homozygous diploid, systematic mutation set, Toll mutant D. melanogaster invasive infection PMID:19463063
- CNH1: null, heterozygous diploid, classical genetics PMID:10832630
- TPK1: null, homozygous diploid, classical genetics, fungal load is slightly decreased at early timepoints PMID:15760450; null, heterozygous diploid, classical genetics, fungal load is slightly decreased at early timepoints PMID:15760450
- FTR2: null, homozygous diploid, classical genetics, wild-type kidney colonization PMID:10807578
- ERG5: repressible, heterozygous diploid, competitive growth PMID:21135205
- PHR1: null, homozygous diploid, classical genetics PMID:9632601; null, heterozygous diploid, classical genetics PMID:9632601
- ZCF25: null, homozygous diploid, systematic mutation set, Toll mutant D. melanogaster invasive infection PMID:19463063
- SHE3: null, homozygous diploid, classical genetics, primary endothelial cells, normal capacity to damage primary endothelial cells PMID:19779551
- PMP5: null, homozygous diploid, classical genetics PMID:39342747
- TRS20: repressible, heterozygous diploid, competitive growth PMID:21135205
- CCC2: null, homozygous diploid, classical genetics, wild-type kidney colonization PMID:12067343
- BAS1: null, homozygous diploid, systematic mutation set, Toll mutant D. melanogaster invasive infection PMID:19463063
- PEX32: repressible, heterozygous diploid, competitive growth PMID:21135205
- NTH1: null, homozygous diploid, classical genetics PMID:9421900; null, heterozygous diploid, classical genetics PMID:9421900
- HST7: null, homozygous diploid, classical genetics PMID:8917571; null, heterozygous diploid, classical genetics PMID:8917571
- PZF1: null, homozygous diploid, systematic mutation set, Toll mutant D. melanogaster invasive infection PMID:19463063
- AQY1: null, homozygous diploid, classical genetics, organ colonization is also normal PMID:11746601
- IFF4: overexpression, heterozygous diploid, classical genetics PMID:18178776
- ZCF39: null, homozygous diploid, systematic mutation set, Toll mutant D. melanogaster invasive infection PMID:19463063
- PTC7: null, homozygous diploid, classical genetics, silkworm PMID:18708562
- TRP5: repressible, heterozygous diploid, competitive growth PMID:21135205
- ERG3: repressible, heterozygous diploid, competitive growth PMID:21135205
- MSN4: null, homozygous diploid, classical genetics, BALB/c mice PMID:19463063; null, homozygous diploid, systematic mutation set, Toll mutant D. melanogaster invasive infection PMID:19463063
- CWT1: null, homozygous diploid, classical genetics PMID:19908200
- YBP1 (Ybp1p): null, homozygous diploid, classical genetics PMID:23706023
- GAP1: null, homozygous diploid, classical genetics PMID:12949183
- PUT3: null, homozygous diploid, classical genetics, assessed as % survival PMID:37917600
- LYS2: repressible, heterozygous diploid, competitive growth PMID:21135205
- AOX1: null, homozygous diploid, classical genetics PMID:11368790
- MNN4: null, homozygous diploid, classical genetics, wild-type kidney colonization PMID:15271989; null, homozygous diploid, classical genetics PMID:15821124; null, heterozygous diploid, classical genetics, wild-type kidney colonization and macrophage engulfment PMID:15271989
- SET1: null, heterozygous diploid, classical genetics PMID:16629671
- CHS3: null, homozygous diploid, classical genetics PMID:8636047
- ZMS1: null, homozygous diploid, classical genetics, BALB/c mice PMID:19463063; null, homozygous diploid, systematic mutation set, Toll mutant D. melanogaster invasive infection PMID:19463063
- TPK2: null, heterozygous diploid, classical genetics PMID:15760450; null, homozygous diploid, classical genetics PMID:15760450
- ALS4: null, homozygous diploid, classical genetics, reconstituted human epithelium PMID:15870470
- PTP1: null, homozygous diploid, classical genetics, silkworm PMID:18708562
- ERG251: null, heterozygous diploid, classical genetics PMID:39078851; repressible, heterozygous diploid, competitive growth PMID:21135205
- PSD2 (phosphatidylserine decarboxylase 2): repressible, heterozygous diploid, competitive growth PMID:21135205
- PHR2: null, homozygous diploid, classical genetics PMID:9632601; repressible, heterozygous diploid, competitive growth PMID:21135205
- GSY1: null, homozygous diploid, classical genetics PMID:36840583
- ENG1 (endo-1,3(4)-beta-glucanase): null, homozygous diploid, classical genetics PMID:38938582
- PLB1: null, heterozygous diploid, classical genetics, reintegrant PMID:11535799
- AOX2: null, homozygous diploid, classical genetics PMID:11368790
- EFG1: null, heterozygous diploid, classical genetics PMID:15760450; reduction of function, heterozygous diploid, classical genetics PMID:41170998
- GPX3: null, homozygous diploid, classical genetics PMID:23706023
- RFX2: null, homozygous diploid, classical genetics PMID:38183361
- NRG1: overexpression, aneuploid, classical genetics, severely immunosuppressed (cyclophosphamide-cortisone acetat PMID:17967861; null, homozygous diploid, systematic mutation set, Toll mutant D. melanogaster invasive infection PMID:19463063; null, homozygous diploid, classical genetics, normal toxicity against human endothial cells PMID:36883818
- CAALFM_C402240CA: repressible, heterozygous diploid, competitive growth PMID:21135205
- SAP3: null, homozygous diploid, classical genetics, reconstituted human vaginal epithelium, wild-type invasion and cell damage PMID:12761103; null, homozygous diploid, classical genetics, human umbilical vein endothelial cells, normal damage to human cells PMID:9596782; null, heterozygous diploid, classical genetics, human umbilical vein endothelial cells, normal damage to human cells PMID:9596782; 1 more
- RIM101: null, homozygous diploid, systematic mutation set, Toll mutant D. melanogaster invasive infection PMID:19463063; null, heterozygous diploid, classical genetics PMID:10992507
- CAALFM_C206630CA: null, homozygous diploid, classical genetics PMID:37913825
- CAT2: null, homozygous diploid, classical genetics PMID:18281597; null, homozygous diploid, classical genetics, strain is Ura+ PMID:18227254
- NOT3: null, homozygous diploid, classical genetics PMID:14500538
- CYC1: repressible, heterozygous diploid, classical genetics, grows exclusively as yeast form but retains virulence PMID:37980562
- CPH1: null, homozygous diploid, systematic mutation set, Toll mutant D. melanogaster invasive infection PMID:19463063
- DFI1: reduction of function, homozygous diploid, classical genetics PMID:24155896
- SNF1: null, heterozygous diploid, classical genetics PMID:9393775
- SAP7: null, homozygous diploid, classical genetics, immunosuppressed mouse, short-term infection PMID:16177393; null, homozygous diploid, classical genetics PMID:16177393
- ACS1: null, homozygous diploid, classical genetics PMID:18689527
- TRR1 (thioredoxin-disulfide reductase): repressible, heterozygous diploid, competitive growth PMID:21135205
